Term: congenital nervous system abnormality
Species: Homo sapiens
Database: DISEASES (Jensen lab), knowledge channel; confidence from 1 to 5
Identifier: DOID:2490
Synonyms: congenital neurologic anomaly
Parent terms: is a physical disorder; is a nervous system disease
Child terms with annotated genes: lissencephaly (42); periventricular nodular heterotopia (3); anencephaly (1); subcortical band heterotopia (2); microcephaly (53); holoprosencephaly (16)

Genes annotated directly: confidence 4, UniProtKB-KW (65):
CEP135 CDK5 MFSD2A CRPPA CNOT1 QARS1 NCAPD2 CIT PRUNE1 CDON KATNB1 CTU2 TCF4 POMK CTNNA2 SASS6 PDCD6IP NCAPH B4GAT1 TRAPPC14 APC2 B3GALNT2 CENPE LMNB1 FKTN
POMT2 ANKLE2 TMX2 NUP37 KIF2A LARGE1 LMNB2 TUBGCP2 ZNF335 CEP85L RRP7A TP73 CASP2 LAMB1 POMGNT1 FGFR1 NDE1 DAG1 WDFY3 TUBGCP4 POMT1 EML1 COPB2 PNKP PHC1
NCAPD3 FKRP CDK6 KIF14 BUB1 CRADD PLCH1 PCDH12 POMGNT2 TMTC3 RXYLT1 MACF1 CAMSAP1 TUBG1 STAG2

Genes annotated directly: confidence 5, MedlinePlus (11):
- TUBB2B (tubulin beta 2B class IIb)
- FLNA (filamin A)
- FOXH1 (forkhead box H1)
- FGF8 (fibroblast growth factor 8)
- GPR101 (G protein-coupled receptor 101)
- DISP1 (dispatched RND transporter family member 1)
- ARFGEF2 (ARF guanine nucleotide exchange factor 2)
- NODAL (nodal growth differentiation factor)
- NEDD4L (NEDD4 like E3 ubiquitin protein ligase)
- CRIPTO (cripto, EGF-CFC family member)
- MTHFR (methylenetetrahydrofolate reductase)

Genes annotated directly: confidence 5, MedlinePlus | confidence 4, UniProtKB-KW (19):
- TUBA1A (tubulin alpha 1a)
- SHH (sonic hedgehog signaling molecule)
- STIL (STIL centriolar assembly protein)
- WDR62 (WD repeat domain 62)
- TGIF1 (TGFB induced factor homeobox 1)
- CDK5RAP2 (CDK5 regulatory subunit associated protein 2)
- RELN (reelin)
- CPAP (centrosome assembly and centriole elongation protein)
- ARX (aristaless related homeobox)
- PAFAH1B1 (platelet activating factor acetylhydrolase 1b regulatory subunit 1)
- ZIC2 (Zic family zinc finger 2)
- KNL1 (kinetochore scaffold 1)
- PTCH1 (patched 1)
- CEP152 (centrosomal protein 152)
- GLI2 (GLI family zinc finger 2)
- DCX (doublecortin)
- ASPM (assembly factor for spindle microtubules)
- SIX3 (SIX homeobox 3)
- MCPH1 (microcephalin 1)

Further genes annotated to more specific terms (18):
- PCNT (pericentrin)
- AADAC (arylacetamide deacetylase)
- MYCN (MYCN proto-oncogene, bHLH transcription factor)
- MIR17HG (miR-17-92a-1 cluster host gene)
- BLM (BLM RecQ like helicase)
- ACTG1 (actin gamma 1)
- VPS13B (vacuolar protein sorting 13 homolog B)
- CEP57 (centrosomal protein 57)
- ACTB (actin beta)
- BUB1B (BUB1 mitotic checkpoint serine/threonine kinase B)
- EFTUD2 (elongation factor Tu GTP binding domain containing 2)
- SLC9A6 (solute carrier family 9 member A6)
- UBE3B (ubiquitin protein ligase E3B)
- CRK (CRK proto-oncogene, adaptor protein)
- TRIP13 (thyroid hormone receptor interactor 13)
- YWHAE (tyrosine 3-monooxygenase/tryptophan 5-monooxygenase activation protein epsilon)
- ZEB2 (zinc finger E-box binding homeobox 2)
- PHGDH (phosphoglycerate dehydrogenase)
